Organism: Drosophila melanogaster
Source: FlyEnrichr library GO Biological Process GeneRIF Predicted zscore
Set type: genes predicted for the term from their co-expression with genes already linked to it

Genes (30):
- Atg16 (Autophagy-related 16)
- sti (sticky)
- scra (scraps)
- BubR1 (Bub1-related kinase)
- ncd (non-claret disjunctional)
- BoYb (Brother of Yb)
- ball (ballchen)
- cpb (capping protein beta)
- Phf7 (PHD finger protein 7)
- Pngl (PNGase-like)
- emb (embargoed)
- scny (scrawny)
- Arp3 (Actin-related protein 3)
- koi (klaroid)
- blanks (blanks)
- Prp19 (Pre-RNA processing factor 19)
- mst (misato)
- PPO3 (Prophenoloxidase 3)
- Arf1 (ADP ribosylation factor 1)
- drk (downstream of receptor kinase)
- Rab35 (Rab35)
- IntS14 (Integrator 14)
- Iswi (Imitation SWI)
- pav (pavarotti)
- Rab11 (Rab11)
- Rae1 (Rae1)
- Eb1 (Eb1)
- eEF1gamma (eukaryotic translation elongation factor 1 gamma)
- Klp61F (Kinesin-like protein at 61F)
- CG3251 (uncharacterized protein)

Gene list: female germ-line stem cell asymmetric division (GO:0048132)
